inositol tetrakisphosphate 5-kinase activity (GO:0047326)
Homo sapiens, miEAA, GO Annotations indirect mature

microRNAs (57):
hsa-miR-339-5p, hsa-miR-548i, hsa-miR-6073, hsa-miR-548c-5p, hsa-miR-548ay-5p, hsa-miR-548w, hsa-miR-130b-3p, hsa-miR-335-5p, hsa-miR-4280, hsa-miR-548n, hsa-miR-4790-3p, hsa-miR-559, hsa-miR-548bb-5p, hsa-miR-548b-5p, hsa-miR-548a-5p, hsa-miR-20b-3p, hsa-miR-301b-3p, hsa-miR-548d-5p, hsa-miR-519b-3p, hsa-miR-1276, hsa-miR-548as-5p, hsa-miR-519a-3p, hsa-miR-1257, hsa-miR-5680, hsa-miR-6124,
hsa-miR-548o-5p, hsa-miR-301a-3p, hsa-miR-548ae-5p, hsa-miR-548h-5p, hsa-miR-142-3p, hsa-miR-921, hsa-miR-3666, hsa-miR-548ak, hsa-miR-4295, hsa-miR-548y, hsa-miR-548aq-5p, hsa-miR-548ap-5p, hsa-miR-454-3p, hsa-miR-548au-5p, hsa-miR-6859-5p, hsa-miR-548ad-5p, hsa-miR-583, hsa-miR-519c-3p, hsa-miR-1183, hsa-miR-8067, hsa-miR-3606-5p, hsa-miR-203a-3p, hsa-miR-6508-5p, hsa-miR-548am-5p, hsa-miR-548ar-5p,
hsa-miR-548g-3p, hsa-miR-548ab, hsa-miR-548j-5p, hsa-miR-3916, hsa-miR-3125, hsa-miR-4311, hsa-miR-130a-3p
